Set: Rhabdomyolysis
Species: Homo sapiens
Database: Harmonizome dataset DisGeNET Gene-Phenotype Associations
Description: Necrosis or disintegration of skeletal muscle often followed by myoglobinuria. (Experimental Factor Ontology, EFO_0003867)
Link: https://www.disgenet.org/browser/0/1/0/C0035410
Set type: phenotype
Association: gene-phenotype associations curated from genetic association studies
Measurement: genetic association by data aggregation from genome-wide association and other genetic association studies

Genes (36):
LDHA, HADHA, GABRA3, HAVCR1, KCNJ18, CKM, TSFM, SLC12A3, DBNL, PGAM2, PGK1, SLC25A20, HADHB, ANO5, CPT2, SCN4A, TANGO2, ACADVL, STRN4, AHCY, PFKM, FKRP, ALAS1, ATP5F1D, HMOX1,
POLG, INS, RYR2, TRAPPC2L, RYR1, AMPD1, CLCNKB, CACNA1S, BCS1L, CYP2C8, ACADM
